# phosphatidylinositol 3-kinase complex

Organism: Homo sapiens
Source: Harmonizome dataset COMPARTMENTS Curated Protein Localization Evidence Scores
Set type: cellular component
Association: protein-cellular component associations by integrating evidence from manual literature curation
Measurement: association by literature curation

A protein complex capable of phosphatidylinositol 3-kinase activity and containing subunits of any phosphatidylinositol 3-kinase (PI3K) enzyme. These complexes are divided in three classes (called I, II and III) that differ for their presence across taxonomic groups and for the type of their constituents. Catalytic subunits of phosphatidylinositol 3-kinase enzymes are present in all 3 classes; regulatory subunits of phosphatidylinositol 3-kinase enzymes are present in classes I and III; adaptor proteins have been observed in class II complexes and may be present in other classes too. (Gene Ontology, GO_0005942)

Genes (15):
MTOR, PIK3CG, PIK3CD, PIK3CA, PIK3R6, PIK3R5, PIK3R1, PIK3C3, PIK3CB, PIK3C2G, PIK3C2A, PIK3C2B, PIK3R2, PIK3R3, VAC14
